# mitochondrial complex IV deficiency nuclear type 14

Organism: Rattus norvegicus
Source: Alliance of Genome Resources disease annotations
Evidence codes: IEA electronic annotation

A COX deficiency, benign infantile mitochondrial myopathy that has material basis in compound heterozygous mutation in the COA3 gene on chromosome 17q21.2.

Associated genes (1):
- Coa3 (cytochrome C oxidase assembly factor 3): implicated via orthology, IEA based on COA3 (Hsa), Ccdc56 (Dme)

Identifier: DOID:0070499
Synonyms: COA3-RELATED CONDITION; MC4DN14
Parent terms: is a autosomal recessive disease; is a COX deficiency, benign infantile mitochondrial myopathy
